Gene set: EWSR1
Species: Homo sapiens
Database: Harmonizome dataset ChEA Transcription Factor Targets
Description: EWS RNA-binding protein 1. This gene encodes a multifunctional protein that is involved in various cellular processes, including gene expression, cell signaling, and RNA processing and transport. The protein includes an N-terminal transcriptional activation domain and a C-terminal RNA-binding domain. Chromosomal translocations between this gene and various genes encoding transcription factors result in the production of chimeric proteins that are involved in tumorigenesis. These chimeric proteins usually consist of the N-terminal transcriptional activation domain of this protein fused to the C-terminal DNA-binding domain of the transcription factor protein. Mutations in this gene, specifically a t(11;22)(q24;q12) translocation, are known to cause Ewing sarcoma as well as neuroectodermal and various other tumors. Alternative splicing of this gene results in multiple transcript variants. Related pseudogenes have been identified on chromosomes 1 and 14. [provided by RefSeq, Jul 2009] (NCBI Entrez Gene Database, 2130)
Link: http://www.ncbi.nlm.nih.gov/gene/2130
Set type: transcription factor
Association: target gene-transcription factor associations from low-throughput or high-throughput transcription factor functional studies
Measurement: association by data aggregation

Genes (1497):
AAK1, AARD, AASS, ABCA9, ABCB5, ABCD4, ABHD1, ABHD13, ABHD14B, ABHD2, ABI3, ABT1, ABTB2, ACAP2, ACOX1, ACP7, ACTA1, ACVR2B, ADAM21, ADAM32, ADAMTS12, ADAMTS2, ADGRA2, ADORA2A, ADPGK,
ADRA2C, ADRB1, ADRB3, ADRM1, ADSS1, AGBL3, AGO2, AGPAT3, AGPAT5, AIDA, AKAP8, AKR7A2, ALDH5A1, ALG9, ALK, ALKBH7, ALLC, ALPL, AMZ2P1, ANAPC2, ANGPT1, ANGPTL4, ANKRD1, ANKRD13B, ANKRD13C-DT,
ANKRD20A3P, ANKRD26, ANKRD33, ANKRD40, ANKRD50, ANKRD9, ANO6, ANTXR1, ANXA13, ANXA9, AP1G1, AP3S2, APAF1, APC2, APCDD1, APCDD1L, APMAP, APOBEC2, APOBEC3D, APOBEC3H, AQP5, AQP8, ARC, ARFRP1, ARHGAP18,
ARHGAP27, ARHGAP5-AS1, ARHGEF6, ARID3C, ARID5B, ARL17B, ARL5B, ARMC6, ARSD, ARSG, ARX, ASAP1, ASAP1-IT1, ASH2L, ASIC2, ASPH, ASTE1, ATAD2, ATF2, ATG14, ATG16L2, ATG2B, ATIC, ATP11A, ATP6V1B2,
AURKAP1, AUTS2, B3GALT2, B4GALNT2, BAALC, BAG4, BARX1, BASP1, BATF, BCL6, BDKRB2, BEND6, BEND7, BET1L, BHLHE22, BID, BIN1, BLOC1S5, BMP10, BMP2, BMS1P4, BOD1, BOD1L2, BOLA3, BPIFB6,
BPNT2, BPTF, BRCA2, BRD4, BRF2, BRMS1L, BTN2A3P, BUB3, C10orf120, C10orf71, C10orf95, C12orf56, C15orf62, C17orf78, C18ORF21, C1orf115, C1orf220, C2CD4B, C4orf36, C6orf163, C8orf34, C8orf58, C9orf152, CA12, CA14,
CA8, CAB39L, CACNA2D1, CACNG7, CALML4, CAMK1, CAMK1G, CAMKK2, CAMP, CAMSAP3, CANT1, CAPN2, CAPN8, CAPNS1, CARMIL1, CARS1, CASC2, CASP3, CASQ1, CATSPERQ, CATSPERT, CBARP, CBX4, CBX5, CBX6,
CBY2, CC2D2A, CCDC117, CCDC124, CCDC13, CCDC146, CCDC15, CCDC197, CCDC30, CCDC33, CCDC47, CCDC50, CCDC7, CCDC85C, CCDC90B, CCK, CCL18, CCL28, CCL3, CCN4, CCNE2, CCNQ, CCPG1, CCR3, CCT3,
CCZ1B, CD300LD, CD72, CD84, CDC42SE2, CDC45, CDH17, CDHR2, CDK13, CDK20, CDON, CDRT4, CDV3, CEBPB, CECR2, CELF3, CENPA, CENPF, CEP15, CEP164, CEP170, CEP57, CEP57L1, CER1, CERK,
CFAP126, CFC1B, CGGBP1, CHCHD3, CHD7, CHIC2, CHIT1, CHL1, CHMP7, CHP2, CHRAC1, CHRM3, CHRNA10, CHRNB3, CIART, CIBAR2, CKM, CLASP2, CLDN23, CLDN4, CLINT1, CLPX, CLVS1, CNBD1, CNBD2,
CNIH3, CNIH4, CNNM2, CNOT2, CNTLN, CNTN1, COA6, COBLL1, COG2, COL14A1, COL19A1, COL22A1, COL27A1, COLGALT2, COMMD9, COMP, COPS3, COX6A1, COX6C, CP, CPEB2, CPQ, CPVL, CPXM1, CRB1,
CRBN, CRHR2, CRIP2, CRIPTO, CRISPLD1, CRLS1, CRYBB2, CSH2, CSHL1, CSTB, CSTF1, CTH, CTLA4, CTNND2, CTSL3P, CUX2, CXCR4, CYLD, CYP11B1, CYP11B2, CYP20A1, CYP27C1, CYP2R1, CYP4F12, CYP7A1,
CYP7B1, CYRIB, DANCR, DAPK2, DARS2, DBNDD2, DCAF13, DCAF4, DCBLD2, DCLRE1B, DCSTAMP, DCTD, DDAH1, DDO, DDX1, DDX5, DDX60L, DECR1, DEFB110, DEFB134, DENND1C, DENND4C, DEPTOR, DHRS7C, DIO1,
DISP1, DLAT, DLEU2L, DLG1, DLGAP5, DMAC2L, DNAAF11, DNAH14, DNAH7, DNAJA2, DNAJC10, DNAJC12, DNAJC15, DNAJC5B, DNASE1L1, DNASE1L2, DNASE1L3, DNM1, DOLPP1, DPF2, DPH6, DPP8, DPY19L2P4, DPYSL2, DRAM1,
DSC2, DSCAM, DTWD1, DUS4L, DUSP10, DUSP22, DUSP5, DUX4, DYNLT2B, ECD, EDDM3A, EEF1A1P9, EEF2K, EEFSEC, EFCAB10, EFHD2, EGFEM1P, EGLN1, EGOT, EIF3E, EIF3L, EIF4E3, EIF4EBP3, ELMO1, ELOC,
ELP3, ELP6, EML3, ENAM, ENO2, ENPP1, ENPP3, ENY2, EPAS1, EPC1, EPHA10, EPHB1, EPPK1, EPX, ERF, ERG28, ERLIN2, ESCO1, ESM1, ESRRG, ETF1, ETFB, ETS1, ETV6, EVI2A,
EVI5, EXD2, EXOSC2, EXOSC4, EXOSC9, EXTL2, EYA1, F2R, FABP12, FABP4, FABP5, FABP9, FAM110B, FAM13A, FAM149A, FAM156A, FAM171A1, FAM171A2, FAM186B, FAM50B, FAM91A1, FAM9C, FANK1, FAS, FBXL12,
FBXL15, FBXL18, FBXO15, FBXO16, FBXO22, FBXO27, FBXW4P1, FCHSD2, FCSK, FDXACB1, FER, FER1L6, FETUB, FFAR3, FGF5, FGF9, FHIT, FIBIN, FICD, FKBP1A, FLI1, FLRT2, FLVCR2, FMNL1, FOXP1,
FPR1, FREM3, FRG1, FRS2, FRY, FSHR, FSIP1, FXR1, FXYD1, FZD2, FZD6, GABRG3, GABRR2, GADL1, GART, GATAD2A, GBX2, GCM1, GDF6, GEM, GFM1, GHRHR, GINS2, GINS4, GJA3,
GJA4, GKN2, GLI1, GLI3, GLI4, GLO1, GLS, GLS2, GLUD1, GLUL, GMFB, GMPR, GNAI2, GNG10, GNGT2, GNL3L, GOLGA6A, GOLGA6B, GOLGA6D, GOLGA6L1, GOLGA6L10, GP1BA, GP6, GPAA1, GPC6,
GPIHBP1, GPR148, GPR149, GPR183, GPR25, GPR3, GPR39, GRAMD4, GREM2, GRIA4, GRIN3B, GSDMC, GSDMD, GSR, GSTA2, GSTM1, GSTM5, GSTO1, GSX2, GTF2A1L, GTF2H1, GTF3C3, GUCY1A1, GYG2, H2BC3,
H2BC9, H2BW1, H4C7, HAND1, HAND2-AS1, HARBI1, HAUS4, HAVCR2, HBEGF, HCN1, HDAC9, HDHD2, HEATR1, HEATR6, HELB, HEXIM1, HIF1AN, HIVEP3, HLX, HMHB1, HNF4G, HNRNPL, HOOK3, HOXA3, HOXA6,
HOXB8, HOXC6, HOXD8, HPS4, HPX, HRH2, HS3ST4, HSP90B1, HSPA12A, HTR2A, HTR5A, HTT, HYAL2, HYAL6P, ICA1, ICE2, ID2B, IFIT3, IFNW1, IFT20, IFT25, IFT43, IGF2BP2, IGF2BP3, IGFLR1,
IGSF10, IKZF5, IL17A, IL17F, IL17RE, IL2RB, IL33, IL33R, IL6R, IMMP2L, IMPACT, IMPG2, INA, INAVA, ING3, INPP5B, INPP5J, INSYN1, INTS14, INTS8, IPO5, IQGAP2, ISCU, ITGA11, ITGA4,
ITGB2, ITGB3, ITPR1, ITPRIPL1, IVNS1ABP, JAZF1, JCHAIN, JPH1, JUND, KAT6A, KATNBL1, KATNIP, KBTBD11, KCNH5, KCNH7, KCNK9, KCNMB2, KCNV1, KCNV2, KCTD16, KDM4A, KDM5B, KHDC1, KIF12, KIF15,
KIF21B, KIF2B, KIF4B, KIR2DL3, KIRREL3, KLF10, KLF5, KLF7, KLHDC10, KLHDC7A, KLHL13, KLHL38, KLK14, KLRB1, KMT2E, KNSTRN, KRT19, KRT222, KRT27, KRT3, KRT40, KRT5, KRT78, KRT8, KRT81,
KRT86, KRTAP5-2, KRTDAP, KTI12, KYAT1, LAMB3, LAMC1, LAMP2, LAMTOR5, LCE3B, LCOR, LENEP, LETM2, LGALS1, LGALS3BP, LGR6, LHX5, LIG4, LILRB5, LIMK1, LIN54, LINC00207, LINC00324, LINC00589, LINGO1,
LIPK, LIPM, LMBRD2, LOC100130264, LOC100132831, LOC100240734, LOC100303749, LOC100379224, LOC148696, LOC283731, LOC284578, LOC285768, LOC340074, LOC340357, LOC401052, LOC643406, LOC653653, LORICRIN, LOXL2, LPIN1, LRFN2, LRIG2, LRP1, LRP12, LRRC14,
LRRC15, LRRC17, LRRC28, LRRC37A3, LRRC37A4P, LRRC43, LRRC49, LRRCC1, LSMEM2, LTBP2, LTBR, LYPLAL1, LYVE1, LYZL4, LZTS1, MAB21L3, MAFA, MAFF, MAGOH, MAL2, MAML2, MAN2B1, MANSC1, MAPT, MARK1,
MAT2B, MATN2, MAX, MBD2, MBD3L3, MCUR1, MDFI, MDGA1, MDGA2, MED4, METAP1, METTL23, MEX3B, MFAP3, MFSD8, MGC12916, MGC45800, MGLL, MICAL3, MICALL1, MICU3, MILR1, MINDY3, MIPOL1, MIR1203,
MIR1204, MIR1205, MIR1207, MIR1208, MIR1226, MIR1234, MIR124-1, MIR124-2, MIR128-2, MIR1284, MIR1293, MIR1296, MIR1301, MIR133B, MIR140, MIR1538, MIR16-1, MIR181A2, MIR181B2, MIR1910, MIR1913, MIR196A1, MIR206, MIR2117, MIR346,
MIR491, MIR504, MIR512-2, MIR583, MIR628, MIR636, MIR661, MIR663B, MIR670, MIR920, MIR944, MLF1, MLH3, MMP26, MOGAT3, MORF4L1, MOS, MPST, MRGBP, MRGPRD, MRPL13, MRPL21, MRPL35, MRPL47, MRPS24,
MRPS33, MSC, MSRB2, MSX2, MTERF3, MTFR1, MTFR2, MTMR9, MTNR1A, MTOR, MTSS1, MTUS1, MTUS2, MUC13, MVB12A, MYBL1, MYC, MYCN, MYEF2, MYL10, MYL12B, MYL6B, MYO18B, MYO1D, MYO1F,
MYO7B, MYOM2, MYORG, MZT1, N4BP2L2-IT2, NAA38, NAPRT, NAPSB, NAV1, NBR1, NBR2, NCALD, NCBP3, NCKAP5, NCOA2, NCR3LG1, NCSTN, NDRG1, NDST1, NDUFA3, NDUFB9, NDUFS1, NDUFS2, NECTIN2, NEDD1,
NEDD4, NEFL, NEK5, NEMP2, NEU2, NEU3, NFIA, NFYB, NHEJ1, NHERF1, NHSL2, NIT1, NKD1, NKPD1, NKX2-2, NKX2-6, NLRP11, NLRX1, NMT1, NOCT, NOP16, NOTO, NPHP3-AS1, NPHS1, NPM2,
NPVF, NRG1, NRK, NSG2, NSL1, NSMAF, NSMCE4A, NT5C2, NTAQ1, NXPE2, NXPH1, OBSCN, OC90, OCIAD1, ODF1, OLFML3, OLIG1, ONECUT2, OR4A5, OR51T1, OR5H1, OR6C75, OR8G1, ORC2, OS9,
OSBPL3, OSBPL7, OSGIN2, OTOP2, OTOP3, OXTR, P4HA3, PABIR1, PABPC1, PABPC4L, PAG1, PAK2, PALLD, PALS1, PAPSS1, PAQR8, PARD3B, PARP1, PARP11, PAX1, PBK, PCDH1, PCGF1, PCID2, PCMTD1,
PCSK2, PDCD2L, PDE1C, PDE4B, PDK1, PDP1, PDS5A, PDSS1, PDX1, PEA15, PEBP4, PELI2, PES1, PEX11A, PEX2, PEX26, PFDN2, PGBDF, PGC, PGPEP1, PHACTR2, PHF20L1, PHF7, PHGDH, PHTF1,
PHYHD1, PI15, PI4KAP1, PIANP, PIAS1, PIK3R5, PILRA, PIP4P2, PITX2, PIWIL3, PKD1L3, PKHD1L1, PLA2G4F, PLA2G5, PLAG1, PLAT, PLD1, PLEC, PLEK2, PLEKHA1, PLPBP, PLPP5, PLPP6, PMCH, PMFBP1,
PNMA2, PNOC, POC5, POLA2, POLDIP2, POLL, POLR2K, POU2AF1, PPARD, PPDPFL, PPIAL4G, PPIL1, PPM1A, PPME1, PPP1CB, PPP1R12A, PPP1R17, PPP1R3B, PPP1R9B, PPP2R3C, PPP3CC, PPP4R1, PRAG1, PRB2, PRDM14,
PRDM2, PRDX6, PRELID3B, PRELP, PRG4, PRKCA, PRKCB, PRKDC, PRMT6, PRMT9, PRODH2, PRORP, PROSER2, PROSER3, PRR11, PRR14, PRR15L, PRSS45P, PRUNE1, PRUNE2, PSKH2, PSMA4, PSMD12, PTBP2, PTDSS1,
PTF1A, PTGER1, PTGS1, PTHLH, PTK2, PTN, PTPRN, PTRH2, PVT1, PWP1, PYCR2, PYCR3, PYDC2, PYROXD2, QRFP, QRICH2, QTMAN, RAB11FIP1, RAB33B, RABIF, RAD51C, RAD52, RAD54B, RAI14, RALA,
RANBP10, RAPGEF5, RAPH1, RASGRP2, RAVER2, RBBP6, RBM12B-AS1, RBM34, RBM42, RBM44, RBM47, RBPMS, RDH13, RELB, RFLNA, RFPL2, RGS11, RGS12, RGS16, RGS20, RGS22, RIBC2, RIDA, RILPL2, RIMBP3,
RIMS2, RIMS4, RMND1, RNASE1, RNASE12, RNASE9, RNASEH2C, RNF122, RNF139, RNF141, RNF170, RNF182, RNF185, RNF2, RNF220, RNF7, RNU12, RO60, RORA, RPL15, RPL26, RPL38, RPL3L, RPL7, RPP40,
RPRML, RPS19BP1, RPS20, RPS27L, RPS6KC1, RPS9, RPUSD2, RRAGD, RRBP1, RRM2, RRP12, RSPH6A, RSPO2, RSRP1, RTL4, RWDD4, S1PR4, S1PR5, SAA4, SACK1A, SACK1D, SARDH, SART3, SAXO1, SBF1P1,
SBNO1, SCARA3, SCARNA3, SCARNA6, SCGB1D4, SCN10A, SCX, SDC2, SDHAF1, SDHAP1, SDHAP2, SDHC, SDR16C5, SDR16C6P, SDR42E1, SEC24B, SELENOI, SELPLG, SEMA4A, SEMA6A, SEMG2, SENP2, SEPSECS, SEPTIN4, SEPTIN7,
SERHL, SERPINA12, SF3A3, SGCG, SGK3, SGPP1, SH2D3A, SH3BP4, SH3GLB2, SHE, SHF, SHISA4, SHISA7, SHLD1, SHOX2, SHROOM3, SIGLEC16, SIPA1, SIRPA, SIRT5, SLA, SLC10A5, SLC12A5, SLC16A14, SLC16A7,
SLC17A4, SLC20A1, SLC22A9, SLC25A17, SLC25A32, SLC25A36, SLC26A3, SLC26A4, SLC29A3, SLC2A13, SLC30A1, SLC30A4, SLC30A7, SLC30A8, SLC32A1, SLC35C1, SLC39A8, SLC41A2, SLC44A3, SLC48A1, SLC4A7, SLC66A1, SLC6A2, SLC6A9, SLC71A1,
SLC71A3P, SLC9A8, SLC9A9, SLCO5A1, SLFNL1, SLTM, SMARCA4, SMARCAL1, SMC6, SMYD2, SMYD4, SNAI2, SNAP25, SNAR-A8, SNAR-E, SNAR-I, SNHG6, SNORA59A, SNORD115-2, SNORD116-1, SNORD116-18, SNORD116-6, SNORD126, SNORD1B, SNORD90,
SNORD97, SNTB1, SNTG1, SNX15, SNX31, SOX11, SOX17, SP100, SPA17, SPATA17, SPATA2, SPATA31C1, SPATC1, SPC24, SPEG, SPEM2, SPG21, SPPL3, SPR, SPRED2, SPRR2E, SPSB4, SPTLC2, SQLE, SRRM1,
SRSF10, SRSF12, SSBP4, SSTR2, SSX2IP, ST3GAL1, ST3GAL4, ST7-AS2, ST8SIA3, STARD3, STAT4, STAU2, STH, STK3, STK40, STMN4, STON1, STON1-GTF2A1L, STX16, STXBP4, SULT1B1, SUN1, SUPT4H1, SUSD4, SVIL,
SYBU, SYNPO, SYT12, SYVN1, SZT2, TACC2, TACO1, TAF2, TAF5L, TAS2R4, TBC1D3, TBC1D3B, TBK1, TBPL2, TBX19, TCEA1, TCEAL4, TCF15, TCF7, TCF7L2, TCHP, TCTN1, TDRP, TENT2, TENT5A,
TESPA1, TFRC, TGDS, TGFBI, TGFBR3, TGS1, THAP5, THEM6, THUMPD3, TIMM10B, TIMM9, TK2, TKFC, TLL1, TM2D2, TM4SF19, TM4SF4, TMC5, TMC8, TMCC1, TMEM106A, TMEM108, TMEM117, TMEM131L, TMEM135,
TMEM141, TMEM143, TMEM150C, TMEM174, TMEM190, TMEM273, TMEM47, TMEM63C, TMEM67, TMEM71, TMEM74, TMEM79, TMEM87B, TMIGD1, TMIGD2, TMPRSS3, TNC, TNFAIP8, TNFRSF10B, TNFSF8, TNFSF9, TNIK, TNKS, TNN, TNNI1,
TNP2, TNRC6A, TOMM20L, TOP1MT, TOX4, TPCN2, TPTE2, TRAF6, TRAPPC8, TRAPPC9, TRHR, TRIM35, TRIM50, TRIM55, TRIM65, TRIP4, TRIQK, TRPC4, TRPM6, TRRAP, TSEN15, TSGA13, TSLIG3A, TSPAN2, TSPYL5,
TTBK2, TTC21B, TTC23, TTC29, TTC7B, TTI2, TTPA, TTYH2, TUBB7P, TUBG1, TUBGCP4, TXLNA, TXNRD3, UACA, UBAC2, UBE2Q2, UBE3A, UBXN11, UBXN2B, UCK2, UGT1A4, UHMK1, ULBP1, ULBP2, UNC45A,
UNC5D, UNK, UPF3B, UQCRB, URAD, UROC1, USP13, USP15, USP2, USP47, UTP14A, UTP23, UXS1, VAMP1, VAMP5, VASH2, VAV3, VCPKMT, VEPH1, VIPR1, VLDLR, VPS13B, VPS13D, VPS37D, VRTN,
VSTM1, VSTM2L, VTI1A, WASH2P, WDR5B, WFDC13, WFDC6, WHRN, WNT10A, WRN, WWTR1, XKR3, XKR6, XPO7, XRRA1, XTBD1, XXYLT1, YBX1, YIPF1, ZBTB32, ZBTB40, ZBTB6, ZC3H10, ZC3H3, ZDBF2,
ZDHHC17, ZDHHC18, ZFAT-AS1, ZFP41, ZFP64, ZFP69B, ZFX, ZFYVE16, ZFYVE26, ZHX1, ZHX2, ZIC2, ZNF18, ZNF223, ZNF225, ZNF252P-AS1, ZNF318, ZNF347, ZNF365, ZNF394, ZNF395, ZNF414, ZNF428, ZNF483, ZNF503-AS2,
ZNF516, ZNF517, ZNF566, ZNF572, ZNF578, ZNF595, ZNF606, ZNF623, ZNF648, ZNF697, ZNF7, ZNF703, ZNF706, ZNF717, ZNF718, ZNF784, ZNF829, ZNF846, ZSCAN21, ZSCAN26, ZSCAN5A, ZSWIM2
